Organism: Gallus gallus
Source: Gene Ontology annotations
Aspect: molecular function
Evidence codes: IBA biological aspect of ancestor; IEA electronic annotation

Genes annotated directly (3):
- SLC25A16 (solute carrier family 25 member 16): enables, IBA; IEA
- SLC25A17 (solute carrier family 25 member 17): enables, IBA; IEA
- SLC25A42 (solute carrier family 25 member 42): enables, IEA

GO term: coenzyme A transmembrane transporter activity
Enables the transfer of coenzyme A from one side of a membrane to the other. Coenzyme A, 3'-phosphoadenosine-(5')diphospho(4')pantatheine, is an acyl carrier in many acylation and acyl-transfer reactions in which the intermediate is a thiol ester.
Identifier: GO:0015228
Parent terms: is a organophosphate ester transmembrane transporter activity; is a nucleobase-containing compound transmembrane transporter activity; is a sulfur compound transmembrane transporter activity
